Relations of Homo sapiens HMCN1 in curated interaction databases, through Pathway Commons

HMCN1 interacts with ARMS2 (IntAct) [PMID 19696174]; B2M (IntAct/BioGRID) [PMID 30021884]; CLP1 (BioGRID) [PMID 26344197]; CUL3 (BioGRID) [PMID 35563538]; DDX1 (BioGRID) [PMID 22939629]; DVL2 (BioGRID) [PMID 34299191]; LINC01554 (BioGRID) [PMID 30809309]; MCM2 (BioGRID) [PMID 25963833]; PRKN (BioGRID) [PMID 35509820]; RAPGEF2 (BioGRID) [PMID 25332235]; WDR77 (BioGRID) [PMID 28977470].